ZNF623 (zinc finger protein 623)
Homo sapiens, ChEA3 tissue library, retina

Content: genes co-expressed with the factor in samples of this tissue

Co-expressed genes (300):
S100PBP, ZNF621, AGO3, ADGB, AGO1, LRCH3, RP11-308D16.2, TAS2R4, NBPF1, TRMT10B, CPLANE1, FER, LRIG2, SYT15, PAXIP1, KANSL1L, AKAP19, RP11-1023L17.1, NEU3, JRK, RP11-705C15.2, PPIP5K2, VHL, ZNF891, CD160,
ZNF37BP, GPALPP1, GMEB1, TUT4, GUSBP1, BMS1P1, BMS1P2, CEP162, ZNF250, N4BP2L2, GGNBP1, ZNF713, ZSCAN20, RPL32P3, ACSBG1, KCNMB3, POLR1HASP, ZBTB35, RPP14, AC000367.1, SHPRH, MYSM1, MSS51, DGKH, ZNF852,
ZNF717, MITD1, USP15, NUP43, PLEKHA1, GPR83, NME6, ZBTB8A, DNAJC24, EBLN2, C5orf22, MED17, ZCCHC8, AGBL2, TIMM23B, CNTLN, ZNF284, POU5F2, MTHFD2L, CSMD3, FAM231D, ATP6AP1L, RP11-124L9.2, CROCCP3, PLG,
UQCRHL, ZNF619, ZNF7, AC024560.3, RAD54L2, ANGEL2, LEAP2, DCLRE1C, RP11-453N18.1, TIGD1, UBE3D, HOOK3, CFAP20DC, MTERF1, CEP97, RGS17, ANKRD36B, LDHAL6A, ASCC1, PFN1P2, NOL9, RP11-295P9.13, PDZK1P1, C3orf49, RP11-99A14.1,
DDHD1, SYT16, USP24, ABHD18, ORC2, OTULIN, CREB5, ZNF445, IQCC, TBC1D7, RP11-497H16.7, ELMOD3, ATM, SPICE1, POLR2J2, RP11-667M19.9, CEP57L1, SMAD1, MTBP, ZNF90P1, ZNF169, TAFA2, STAG3L3, TEX10, CYSLTR2,
SFXN2, SP1, AP000347.2, MSH5, BMPR1A, DCAF16, PHACTR4, CNTNAP3B, SNX13, AVIL, ACP7, SLC37A3, GOLGA2P5, RSRP1, FLVCR1, CARINH, ZMYM6, AGO2, TET2, CHRM5, MASP2, ZPBP2, GPR21, RP11-834C11.7, OTUD3,
C2orf92, KIN, CTC-493P15.2, LHCGR, USP37, RP11-157K17.5, ANKRD50, CEP135, RIPOR2, ZNF620, NSUN4, TAF2, TBC1D8, C12orf56, C2CD3, HIP1, RP11-15J10.9, TBCK, PRSS37, MTCO1P55, RTKN2, ZNF605, SIMC1, CEP43, NAIP,
GK5, HIBCH, VPS13B, E2F5, MED28, STAG3, AC005752.10, C4orf17, ADAT2, FABP2, DUSP19, CCNB3P1, CFL1P1, SRGAP1, TRNT1, SLC60A2, TTF2, MRE11, BMS1P4, ATXN7L1, TSSC2, ZBTB37, RP11-345P4.6, SREK1, TTPA,
RP11-64D22.1, ZNHIT6, ABI2, TTLL3, C6orf163, KDM5A, MRPS5, SKIDA1, TRMT44, TSEN2, CRLF3, CELP, ESR2, RP11-762H8.2, IGSF5, VIRMA, SPDYE1, ASPA, RP11-252A24.2, GPN2, RP11-484L7.2, E2F8, ZNF273, DBT, TAF8,
POM121L7P, TEX35, ZBP1, CSPG4P12, CASP2, CTD-2179L22.1, RP11-428G5.7, ZSCAN25, CNOT2, XKR4, ZNF789, RP11-43F13.1, THAP6, GVQW1, FAM151B, STRN, RP11-1264N5.1, SLC35E2A, TRIM33, ZNF391, ZMYM1, C3orf62, WDR27, MDM4, INO80D,
USP6NL, AL365202.1, RP11-124L9.1, FAT4, GS1-124K5.2, AC104058.1, ZBTB8B, NIPBL, RP11-465B22.3, ZNF224, SMIM8, CEP78, PLEKHA8P1, DPY19L2P1, SCAF11, ZBTB25, SLC25A34, QTRT2, RAD51B, THADA, AL353662.1, FAM227A, PPHLN1, ZSCAN4, CLEC2D,
FER1L5, AC005154.7, OAZ3, XRCC2, CCDC158, UBR5, METTL6, RP4-635A23.4, SLC25A40, SLC35A3, GATAD1, SEPTIN14, CATIP, RNF169, FAM117B, RP11-526D8.11, B4GALNT2, ZNF740, AC009967.3, AFG2A, MTCYBP14, WDR72, ESYT3, HSPE1P27, METTL15
